Organism: Homo sapiens
Source: ChEA3 tissue library, innate immunity
Content: genes co-expressed with the factor in samples of this tissue

Co-expressed genes (300):
SSRP1, SMARCC1, HNRNPA1, HMGB1, CSNK2A1, DENR, HNRNPD, NSD2, GLRB, STMN1, SKA2, SRSF1, CIT, HDAC2, ELOVL6, CENPV, SUPT16H, USP13, ODF2, PPM1G, NASP, PKP4, IPO9, PRICKLE1, SMARCA4,
DROSHA, XPOT, HNRNPU, ANP32E, SPRY4, RPL7L1, HNRNPR, TOMM20, LDHB, SHISA7, CKAP5, EPHB4, ADNP, IPO5, KLHL4, HNRNPA2B1, PABPC1, CBX3, CBX5, ANO4, ILF3, PANK1, WASF1, PM20D2, TNPO2,
SET, NUCKS1, SERBP1, PARP1, PAICS, ACACA, CSPP1, SFXN1, EEF1G, ATXN10, POGLUT2, RPRD1A, CDK2AP1, ACTG1, GCSH, RBMX, MDC1, UBFD1, ADGRA3, STAU2, PSAT1, NUAK1, WEE1, NONO, SOX12,
B4GALT2, SLC25A23, TARDBP, ILDR2, SACS, TPM2, LUC7L2, GPSM2, NPM1, DHFR, TCERG1, PRPF38A, NUDT21, CBX2, PRKDC, AC011043.1, RAB40B, SMC2, OXCT1, SDK2, PFKM, MYO6, RAD21, SPIN4, C9orf40,
ETV1, SMC3, PPM1E, RAC3, DLGAP5, B4GALNT1, PTGES3, HMGB3, LRP8, ATRNL1, NKAIN2, PRKCI, BMPR1A, CACNB1, LIX1L, MLEC, CENPF, RHPN2, CHAMP1, CAPRIN1, PARD3, PHF14, ALDH18A1, PCBP2, RAPGEF5,
PCDHGC3, SMC4, PYCR1, UBE2V2, ASNS, CHD4, PTK2, UNC119B, GMPS, GDF11, EHBP1, ZNF512B, PTPN11, ARHGAP19, CCP110, HAUS6, HLTF, LDHA, TRIM24, AADAT, P3H4, TSN, SHC3, PPAT, TERF2IP,
ANP32B, LAPTM4B, MATR3, PIK3R3, DAAM1, EXTL3, EN2, KCTD3, DPF3, MSI2, TCF3, RCCD1, PTCH1, MGAT3, NAP1L1, KIF15, TPR, MLLT11, SLC25A4, SGCE, SEC63, MDFI, ANP32A, BICD1, SRP9,
PPP2R5E, ENO1, PARP2, MAGED1, PRDX2, ZBTB12, GPHN, YLPM1, AARS1, CHD7, FOXP2, GTF2I, ZNRF3, RHOBTB3, CLNS1A, INSM1, GXYLT2, HNRNPA3, MTA1, ZDHHC11, NUCLEOLIN, GSE1, CWC27, TMTC4, DOK4,
GPT2, PTMA, NDC1, MOXD1, GBX2, PRRC2B, BCL9, NAP1L4, KLHL23, LRRC55, MAGEF1, IRS1, NF1, BRD3OS, TCF12, ATP1A3, NUDT3, NR2F2, SMC1A, PNN, CORO2B, PSRC1, LZTS1, BAZ1B, KLHL13,
ATAT1, WSCD1, SPRY1, TRIB2, INTS13, OBSL1, TOP2B, ZFP1, YWHAE, SSX2IP, VGLL4, VAT1L, KPNB1, SORBS2, SLC12A2, MFAP3L, IRX5, ZNHIT6, TMEM231, SLIT1, ARHGAP33, TUSC3, DDX1, ADORA1, LARP1,
PGK1, NEDD9, CHRDL1, BHLHE23, ADGRB2, DAB1, PPFIA3, ZNF664, DTNA, VTA1, FAT1, TICRR, KDM1A, PLS3, PRTFDC1, NPTXR, FABP7, ZNF512, MCM4, HNRNPDL, PDS5B, CACNG4, SEPTIN2, PIP4K2B, ZNF292,
UBE2O, SETD5, ATAD1, CBX1, ARHGAP29, ADAMTS7, JAM3, SEMA6D, MEX3A, NCAPG2, DDR1, DONSON, GNB3, CEP97, NLGN2, ELAPOR2, YWHAZ, FZD10, STK39, ZEB1, RGS6, NFYB, OLA1, JPT1, ZFYVE9

Transcription factor: ETV4 (ETS variant transcription factor 4)
